# GOMF_GLUTAMINASE_ACTIVITY

Organism: Mus musculus
Source: MSigDB 2026.2.Mm, GO molecular function

glutaminase activity

Members (6):
- Qrsl1 (glutaminyl-tRNA synthase (glutamine-hydrolyzing)-like 1)
- Nadsyn1 (NAD synthetase 1)
- Gls2 (glutaminase 2 (liver, mitochondrial))
- Gls (glutaminase)
- Asns (asparagine synthetase)
- Cad (carbamoyl-phosphate synthetase 2, aspartate transcarbamylase, and dihydroorotase)

Exact source: GO:0004359
